Organism: Caenorhabditis elegans
Source: WormBase anatomy annotations

Genes expressed here (4):
- cyp-33E2 (CYtochrome P450 family): WBPaper00038127 | enriched, WBPaper00065841
- pax-1 (Paired box protein 1 homolog): WBPaper00037040
- smoc-1 (Thyroglobulin type-1 domain-containing protein): WBPaper00055882
- unc-32 (V-type proton ATPase 116 kDa subunit a 1): uncertain, WBPaper00002318

Genes expressed here: enriched, WBPaper00065841 (199):
aat-1, abf-5, abf-6, adh-1, adss-1, agr-1, ant-1.2, appg-1, avr-15, B0218.5, B0228.9, bus-19, C01B10.3, C01G10.15, C01G10.17, C01G10.4, C01G10.5, C02B8.12, C05D12.2, C07E3.3, C09F12.2, C27H5.2, C37C3.12, C44C10.9, C45B11.6,
C50B8.5, C51E3.10, C53B7.3, C54D10.10, C54E4.4, cdc-50.B, cdd-1, ceh-34, cepr-104.2, cest-12, cest-35.1, cgt-3, cpg-18, cpg-22, ctg-2, cyp-13A12, cyp-13A2, cyp-13A5, cyp-33C5, D1053.3, D1054.8, D1086.18, dao-6, dhs-20, elo-6,
ergi-1, F07C3.9, F09B12.7, F09F9.1, F13D11.3, F16F9.1, F20B10.3, F20D6.5, F22F4.9, F23H12.3, F26E4.7, F32A5.4, F38H4.3, F41C3.8, F41H10.5, F43D2.6, F47G9.4, F49C12.4, F49C12.6, F49C12.7, F53A9.9, F53G12.18, F54B8.4, F54D1.6, F54D5.15,
F56C9.8, F56D5.3, F58E6.11, faah-1, fath-1, fbxa-29, fcmt-1, fipr-2, fmo-2, gon-2, gpx-3, gspd-1, gsr-1, gtr-1, hpo-26, hsp-16.20, hsp-17, idpp-1, idpp-14, idpp-16, idpp-4, inx-6, ipmk-1, irld-8, K10H10.12,
kin-36, kin-9, lact-6, lagr-1, lbp-5, lec-7, let-522, lido-17, lim-8, lin-3, linc-109, linc-87, M03D4.4, madf-5, marg-1, mlp-1, ncam-1, ncx-8, nhr-10, nhr-117, nhr-130, nhr-201, nhr-202, nhr-237, nhr-260,
nhr-28, nhr-53, nhr-7, npr-41, oig-3, pgp-14, pha-4, pnc-1, pqn-31, pqn-74, pqn-94, R02C2.7, R08F11.4, R10D12.7, sdz-8, shn-1, sma-5, sms-5, sptl-2, srlf-12, srlf-19, srlf-3, srlf-35, srlf-37, srr-3,
srr-4, strm-1, sulp-5, T05F1.8, T07F10.3, T09B4.4, T16H12.9, T20B5.2, T21D12.12, T25G12.11, taf-7.1, tat-2, tat-3, tsp-15, tsp-16, ttr-21, ttr-26, ttr-27, ttr-28, ttr-29, ttr-33, twk-21, txt-5, uda-1, ugt-11,
ugt-24, valv-1, vamp-8, W01A8.8, W02F12.2, W02F12.8, W03F8.6, W06H8.2, W10C8.4, W10C8.6, Y41C4A.11, Y51H7BR.4, Y70C5C.1, Y73F4A.2, Y73F4A.3, Y87G2A.19, Y9D1A.2, ZC116.1, ZC116.5, ZC328.3, ZK622.4, ZK742.4, ZK792.4, ZK836.3

Further genes annotated to more specific terms (3):
ceh-2 dgn-1 ref-1

Structure: e2
pharyngeal epithelial cell, type 2.
Identifier: WBbt:0003716
Parent terms: is a pharyngeal epithelial cell; part of procorpus
Child terms with annotated genes: e2V (3); e2DR (2); e2DL (2)
